Organism: Homo sapiens
Source: Harmonizome dataset DisGeNET Gene-Disease Associations
Set type: disease
Association: gene-disease associations curated from genetic association studies
Measurement: genetic association by data aggregation from genome-wide association and other genetic association studies

Genes (146):
- SYP (synaptophysin)
- PRDX6 (peroxiredoxin 6)
- MYO7A (myosin VIIA)
- CALCR (calcitonin receptor)
- EGF (epidermal growth factor)
- PANX2 (pannexin 2)
- CLDN11 (claudin 11)
- COCH (cochlin)
- IDH2 (isocitrate dehydrogenase (NADP(+)) 2)
- DRD2 (dopamine receptor D2)
- SOX10 (SRY-box transcription factor 10)
- TMPRSS3 (transmembrane serine protease 3)
- PARP1 (poly(ADP-ribose) polymerase 1)
- PDE8B (phosphodiesterase 8B)
- NUCB2 (nucleobindin 2)
- GHR (growth hormone receptor)
- BSND (barttin CLCNK type accessory subunit beta)
- FN1 (fibronectin 1)
- TAC3 (tachykinin precursor 3)
- HCRTR1 (hypocretin receptor 1)
- NPY (neuropeptide Y)
- GLP1R (glucagon like peptide 1 receptor)
- NFE2L2 (NFE2 like bZIP transcription factor 2)
- TYR (tyrosinase)
- ABCC6 (ATP binding cassette subfamily C member 6)
- CEP104 (centrosomal protein 104)
- SLC31A1 (solute carrier family 31 member 1)
- E2F1 (E2F transcription factor 1)
- FGFR2 (fibroblast growth factor receptor 2)
- TJP1 (tight junction protein 1)
- DCX (doublecortin)
- NRP1 (neuropilin 1)
- ITPR3 (inositol 1,4,5-trisphosphate receptor type 3)
- MMP9 (matrix metallopeptidase 9)
- GNAS (GNAS complex locus)
- PANX3 (pannexin 3)
- CYP19A1 (cytochrome P450 family 19 subfamily A member 1)
- SLC22A4 (solute carrier family 22 member 4)
- RXFP3 (relaxin family peptide receptor 3)
- TRH (thyrotropin releasing hormone)
- C1QL1 (complement C1q like 1)
- SST (somatostatin)
- POMC (proopiomelanocortin)
- EVI5 (ecotropic viral integration site 5)
- PAX3 (paired box 3)
- CRH (corticotropin releasing hormone)
- KCNK6 (potassium two pore domain channel subfamily K member 6)
- ESR1 (estrogen receptor 1)
- SLC2A13 (solute carrier family 2 member 13)
- ANK2 (ankyrin 2)
- LRP2 (LDL receptor related protein 2)
- ADCYAP1 (adenylate cyclase activating polypeptide 1)
- PGR (progesterone receptor)
- SNCA (synuclein alpha)
- TGFBR1 (transforming growth factor beta receptor 1)
- BRCA2 (BRCA2 DNA repair associated)
- HIF1A (hypoxia inducible factor 1 subunit alpha)
- POU2F2 (POU class 2 homeobox 2)
- TRPV1 (transient receptor potential cation channel subfamily V member 1)
- GABPA (GA binding protein transcription factor subunit alpha)
- CLC (Charcot-Leyden crystal galectin)
- ABCC1 (ATP binding cassette subfamily C member 1 (ABCC1 blood group))
- BDP1 (BDP1 general transcription factor IIIB subunit)
- IGF1 (insulin like growth factor 1)
- CASP3 (caspase 3)
- COL5A2 (collagen type V alpha 2 chain)
- S100A12 (S100 calcium binding protein A12)
- EHMT1 (euchromatic histone lysine methyltransferase 1)
- ITPR1 (inositol 1,4,5-trisphosphate receptor type 1)
- SLC22A2 (solute carrier family 22 member 2)
- ELN (elastin)
- PRKACA (protein kinase cAMP-activated catalytic subunit alpha)
- NOL3 (nucleolar protein 3)
- OPRL1 (opioid related nociceptin receptor 1)
- P4HTM (prolyl 4-hydroxylase, transmembrane)
- AIF1 (allograft inflammatory factor 1)
- COL1A1 (collagen type I alpha 1 chain)
- CUBN (cubilin)
- MMP3 (matrix metallopeptidase 3)
- NR3C1 (nuclear receptor subfamily 3 group C member 1)
- TH (tyrosine hydroxylase)
- GABRG3 (gamma-aminobutyric acid type A receptor subunit gamma3)
- SLC5A3 (solute carrier family 5 member 3)
- PANX1 (pannexin 1)
- MCOLN3 (mucolipin TRP cation channel 3)
- CALB2 (calbindin 2)
- IL10 (interleukin 10)
- COL2A1 (collagen type II alpha 1 chain)
- CALB1 (calbindin 1)
- FBN1 (fibrillin 1)
- MITF (melanocyte inducing transcription factor)
- PNOC (prepronociceptin)
- GJB2 (gap junction protein beta 2)
- KCNQ1 (potassium voltage-gated channel subfamily Q member 1)
- TP53 (tumor protein p53)
- ZGLP1 (zinc finger GATA like protein 1)
- UCN3 (urocortin 3)
- CDH13 (cadherin 13)
- NPY2R (neuropeptide Y receptor Y2)
- PRKAR1A (protein kinase cAMP-dependent type I regulatory subunit alpha)
- ARSI (arylsulfatase family member I)
- COL5A1 (collagen type V alpha 1 chain)
- GJB1 (gap junction protein beta 1)
- AVPR1A (arginine vasopressin receptor 1A)
- MCOLN1 (mucolipin TRP cation channel 1)
- TBX1 (T-box transcription factor 1)
- COQ6 (coenzyme Q6, monooxygenase)
- USP8 (ubiquitin specific peptidase 8)
- SLC6A4 (solute carrier family 6 member 4)
- CSF1 (colony stimulating factor 1)
- SLC2A3 (solute carrier family 2 member 3)
- KCNQ4 (potassium voltage-gated channel subfamily Q member 4)
- RLN3 (relaxin 3)
- CALCA (calcitonin related polypeptide alpha)
- RIMBP2 (RIMS binding protein 2)
- ITPR2 (inositol 1,4,5-trisphosphate receptor type 2)
- GRM8 (glutamate metabotropic receptor 8)
- FOS (Fos proto-oncogene, AP-1 transcription factor subunit)
- HOXB1 (homeobox B1)
- CRHR1 (corticotropin releasing hormone receptor 1)
- CCDC50 (coiled-coil domain containing 50)
- SMAD3 (SMAD family member 3)
- ANO1 (anoctamin 1)
- SLC17A8 (solute carrier family 17 member 8)
- GLB1 (galactosidase beta 1)
- PDE11A (phosphodiesterase 11A)
- PER2 (period circadian regulator 2)
- TGFBR2 (transforming growth factor beta receptor 2)
- VCAM1 (vascular cell adhesion molecule 1)
- GJB6 (gap junction protein beta 6)
- MMP2 (matrix metallopeptidase 2)
- OXTR (oxytocin receptor)
- CUL4B (cullin 4B)
- KCNJ10 (potassium inwardly rectifying channel subfamily J member 10)
- DCLK1 (doublecortin like kinase 1)
- LINC02210-CRHR1 (LINC02210-CRHR1 readthrough)
- KCNE1 (potassium voltage-gated channel subfamily E regulatory subunit 1)
- PCNA (proliferating cell nuclear antigen)
- MMP8 (matrix metallopeptidase 8)
- AR (androgen receptor)
- S100B (S100 calcium binding protein B)
- SH3BP2 (SH3 domain binding protein 2)
- TNF (tumor necrosis factor)
- GCG (glucagon)
- ENPP1 (ectonucleotide pyrophosphatase/phosphodiesterase 1)
- AIP (AHR interacting HSP90 co-chaperone)

Gene set: Linear Atrophy
Link: https://www.disgenet.org/browser/0/1/0/C0152459
